Gene set: Infertility, Female (part 2 of 2)
Species: Homo sapiens
Database: Harmonizome dataset CTD Gene-Disease Associations
Link: http://ctdbase.org/detail.go?type=disease&acc=MESH:D007247
Set type: disease
Association: gene-disease associations by manual literature curation
Measurement: association by literature curation

Genes, continued:
IFNB1, KLF5, RSAD1, DNAH8, CENPO, SPAG1, HCCS, UST, PACS1, ADAMTS1, COL4A4, CREB3L4, DMKN, GPX5, RMI2, SAMSN1, USP16, PTGR2, ADAM2, PICK1, DDX4, GEMIN2, SNX13, SGCG, STX8,
DPF1, OVOL1, ABHD15, PRKRIP1, VPS33A, MME, VEGFC, PDIA6, ADRB3, ITGAM, HRAS, DPYSL4, HPCAL1, SLC5A6, PPP2R2B, XRCC6, NSD2, SLC6A13, SLC11A1, UBE2L6, FBXO30, ABHD2, PLPP1, TRPV6, NFE2L1,
KLF15, SERTAD1, NFATC3, RPN2, SLC18A2, GSTM5, PLCG1, CD55, ABCG1, FOSL2, PLG, FANCG, PRIM2, GART, HSD17B11, ARNT2, HDAC4, MAPK11, LAMP3, RARRES1, TRAF4, PNOC, TNS3, PERP, CBLB,
OSBPL7, PPBP, FNBP1, ABCC9, RBBP8, CLDN2, RPS7, MYO5A, NEIL2, IMMP2L, DHH, SH3GLB2, SORCS2, NEGR1, TAF5, TULP4, WNT9A, RBPMS2, BRPF1, DAB2IP, MYCT1, DEGS2, NPM3, TUT7, RTKN2,
POLR2E, CDK8, ARMC10, TMEM40, TMEM106A, LDB1, PNLIPRP2, FKBP6, WASHC3, CMPK1, POGLUT2, GPAA1, NECAB3, IFT20, ING4, USP4, KCNH2, INSIG1, SDS, IFI44, TM7SF2, LGALS8, POLA2, DDX17, IL16,
RPS2, BAZ1A, IL17A, IYD, DLX4, CILP, CADM1, MTCH1, FBXO11, NOTCH3, LRAT, CD247, CTSF, KLK10, CCL19, GNA13, RPA2, CSPG5, MRTO4, MAEA, CAMK2N1, SCTR, SLFN5, CYGB, NET1,
CABIN1, TMC4, SMC1A, CPB1, MICALL2, SOX11, PEX1, SVEP1, TSSC4, PTPRB, CYP2F1, HSPB6, RASAL1, TBC1D2, DUSP8, STAT4, TPCN1, ERCC8, CERS6, MRPS25, NIPSNAP2, RASGEF1B, FER, RANBP10, TAF5L,
SLC30A6, QTRT1, IPO11, GKAP1, IRAG1, TAF12, MCM3, PHGDH, RBP1, FGFR3, JAG1, SELE, PDHB, CACNA2D1, SYNE1, CCN3, CH25H, FZD7, TPP1, TPM2, FBLN5, CMBL, SCARB2, SLCO4A1, RPL23,
NCF1, SCNN1A, UCHL1, PSAT1, MAP2K6, MSH2, MT3, DDX27, PARVB, MPHOSPH9, NCOA5, ATP10A, BASP1, PPP1R14C, SEC14L4, MUC13, QSOX1, SLC5A3, LCP2, ELL2, ETFB, USP53, SIRT5, GRHL3, SF3B3,
TSPAN1, IFNGR2, ACSL6, NUP35, BCCIP, STUB1, SGSM3, RASA2, B4GALNT1, ZFYVE21, SUCNR1, BRD7, STARD10, CIB1, CHRDL1, CHPT1, CSNK2A2, SUSD2, TIMELESS, TUBB1, IFITM3, TRMT61A, LAPTM5, MBNL2, MRPL2,
PRSS16, ARPC5, DUSP2, CYP51A1, TAC1, IKBKB, HSD17B1, SORBS1, ERO1A, SERINC3, INHA, SGMS1, FBN2, OPTN, GPC1, PDHA1, LRRC46, FLCN, PGM1, SLC39A10, DBN1, IVD, SERF1A, DLAT, UPK3B,
DAP, ZNF593, LMLN, WHRN, POFUT3, SKIC2, FSCN3, PPP2R3A, ELF5, SRD5A1, ILF2, HLA-DMB, TCAP, OSTM1, CPXM1, PLSCR2, PDCD6, PDCD11, REEP1, TEX30, SLC49A4, NKD2, RAB2A, FMN2, APEX2,
CLPTM1, AP1M2, SYBU, PTOV1, DMXL2, TMEM38B, TOM1, MRPL33, RBM47, YWHAQ, NT5DC2, KCMF1, CHRNA5, RNF125, CDK20, CHI3L1, NEDD1, COMMD10, TBC1D15, SLC13A3, CLP1, TM9SF2, FZD2, DCAKD, SLC66A1,
GRWD1, LETM1, MS4A6A, ANKRD46, MRPL20, PRSS35, ARHGEF18, FYRD1, CLSTN2, APLN, MDH2, GLYAT, PRELP, CUTC, ARFGAP2, SOX7, MAP3K6, E2F6, GABARAPL2, RBPMS, BMPR2, DOK2, SRGN, ARID1B, SLC11A2,
DDC, ENDOG, H2AC6, PDE4D, TP53I3, SLC23A2, PSMA5, RAC2, GRPEL1, PDLIM1, GDA, PGRMC1, PDPK1, SLC22A5, PLK1, SMIM14, THRSP, GCK, AVPR1B, PPP1R13B, POMT1, COX7A2L, SYNPO2, TMED4, CGN,
MFAP5, CDC45, NRAP, SCG3, CD79A, CEMIP2, TRMT6, RBMS3, ST7, CSHL1, RSRC1, USP10, MACO1, ERP27, NSG1, GALNT6, ORMDL3, ADH7, TPCN2, BET1, STAM2, XPNPEP2, LRP10, TMEM38A, NHSL1,
STK25, STYX, MLX, PNLIPRP1, ISYNA1, ANP32A, CDH13, BDH1, LCP1, FANCD2, PPP1R10, EIF4A2, PAK1, GLA, FAH, F8, HPSE, DIABLO, SERPINB5, SPDL1, EPOR, LOXL2, MED1, PVALB, SPON2,
CCT2, EPB41L3, BLOC1S6, CTSA, RICTOR, SLC22A23, CLEC4E, HSPG2, SPG7, TMEM107, PSPC1, IMPDH1, EXOSC5, ABCA12, AHSA2P, CLN3, PLS1, LGI1, IGHM, SENP6, IL4I1, PPM1K, BATF3, HBG1, CDC42EP1,
INSL6, CREB3L2, DNAJC15, OTUB2, KLHL5, ARHGAP45, PPCS, EXOSC9, DDX50, MYRIP, TXNDC12, CCT4, PID1, CEP68, SPSB2, FPGS, TIMM10, PAN2, GBP6, SPATA3, ACE, HEPACAM, PSMB2, ACOX2, MYLIP,
SLC34A2, ANXA6, AHSG, SLC25A25, TDO2, SAA3P, VCP, STOML1, TPD52, FAM167B, CCDC43, LAMA3, LAMA5, GGA1, ADAM18, ZNF275, IER3IP1, SETD3, RIPOR3, RNF168, HBB, PLIN2, AKR1C3, JUP, PHEX,
E2F2, FMO2, MTF1, YWHAB, AK1, DNAJB6, CALD1, ITIH3, PSMC2, ANGPT2, HMGCR, LRATD2, TNFRSF1B, RIN3, SIPA1L1, MYL12A, NAP1L5, CLCA2, CD84, NDUFB9, MLF1, RAB24, AP3D1, BCS1L, LRRC8D,
ADAMTS7, CD5, HLA-DRA, ARID4A, ORC4, PHTF1, SH3BP2, SLC7A6, PPA1, KRIT1, CDYL, CBX6, MCM8, CDK19, SLCO4C1, LRPPRC, SLC25A45, NANOS1, SPINK5, AKAP8, REG3G, WDR36, FAM43A, BICD2, PDZK1IP1,
ARHGAP17, GDF9, COMMD3, RSU1, GBP3, IGFBP7, PLSCR1, KRT1, GAD2, SLC5A1, PA2G4, LSS, MAP1B, NFATC1, CD59, GRB10, NCOR2, P4HA1, FDXR, FGA, LGALS1, ADSL, SH3RF1, SAT1, ZMYM3,
SORBS3, GHITM, TRAK1, EBPL, FGFR1OP2, SSB, PHF1, CCNDBP1, CTTNBP2NL, RBCK1, SLC24A3, FUT4, SPIN4, CD22, APPBP2, ARHGEF28, SPN, RRP1B, AGFG1, NAPA, MCOLN2, SNRNP25, VAMP5, BATF, GJB5,
MREG, NOXO1, ATE1, PLEK, TNFSF13B, CMTM7, SRP9, PTS, ABCB11, CSF2, TBC1D1, PES1, KRT80, HEYL, TNNC2, TGIF2, BLCAP, GBP4, UGT2B17, ORM2, TBXAS1, NPR3, TOB1, IL13RA1, COQ8A,
C5, EIF2S1, IL13, MUC20, ARMC7, GLB1L2, KLK13, ZBTB8B, PIK3R4, SYS1, MAGOHB, DRG2, KCNAB3, LRRC39, VGLL1, TJAP1, SNX11, DDX47, ST6GAL1, TUBB, AHCY, AOC1, PRKAA2, IL7, CPS1,
GPX4, GALNT15, COL16A1, TRIP12, P2RY14, HCLS1, APBB1, TRIM54, SCX, PURB, TMX1, PARPBP, HNRNPH3, MASTL, STEAP3, TANC1, RAPGEF3, PLCD4, ERG, HS6ST2, MRPL13, PCBP4, AP3M1, TTLL12, LAT2,
B3GNT5, GDE1, GNG12, TMTC1, PRICKLE2, GOLGA2, PMPCB, CD79B, ZMPSTE24, BCL11B, PHLDA1, GSTA4, IGF2R, SDF2L1, XPC, TFDP1, TRAF1, KYNU, TCP1, WIPI1, SRSF1, AKAP9, ADORA2B, CYB5A, FMO1,
PAM, CYP27B1, BGLAP, HTR7, HNF1A, MTR, SMPD3, HPX, TRPC6, SLC6A9, MAP1A, CCNI, NUP54, SLC66A3, UBA2, ABCB9, AP2B1, NRIP3, BUB3, SKI, XIST, PIK3IP1, HCAR3, AKTIP, FOXO4,
CDCP1, NELFE, CDK14, GYPA, PEX13, OAS1, NPHP4, RPL19, UIMC1, LRR1, POLD3, PHTF2, LAMTOR2, DLGAP4, WNT10A, GNS, STAMBPL1, COPB2, RASSF5, MTAP, MINPP1, ARSA, SNAP29, KTN1, PARP9,
ATP6V0E2, GOSR1, AMHR2, ST3GAL2, PLEK2, FLT1, PTCH1, PSMB9, PSMB4, SMOX, TSC2, PPARGC1B, ANGPT1, CYP2C9, KLK3, GNAS, ALDH1B1, MAPKAPK2, GPER1, SERPINF1, ALOX15, S100P, NOX3, ADD3, GLIPR2,
ABLIM3, SPART, SCGB1C1, SLN, WDR12, GDPD5, MTRF1, ULK1, SCAF11, KPNA1, GSTO2, MMP19, TMEM71, ADAM33, ERMP1, TNK2, RXFP1, FGD3, MYO7A, ELAVL2, RALGPS2, SLC25A19, CYB561, STXBP6, PLCB3,
PCBP1, SPRR2B, ST6GALNAC2, PRPSAP1, FKBP10, KLHDC4, CDH26, H1-5, CLEC4A, CA5B, GFM1, CD5L, STT3A, MECOM, TAF9, IPO5, NRBP1, TMEM45B, TTF2, CTDSPL, RDH10, LPGAT1, EEF1E1, SIRT1, RAP2B,
SYNPO2L, MAP9, TRIAP1, IRF4, PDE9A, OXR1, SAA4, SPRYD7, EDC4, MRPL10, POLR3F, MIEF1, EID2B, JAML, PADI3, HEXD, RAB9B, NEURL3, NKIRAS2, ABCB4, EMC2, USP54, FGFR2, MEA1, BORCS5,
REXO2, SH3BP1, ABCA1, PTPN11, MAP2K4, CA3, ADH1A, TFPI2, SLC6A8, CFH, SCD5, PAPSS2, SLC39A14, MVP, SLC25A4, AVP, NAIP, PAH, RND1, FZD6, NFAT5, CPAP, UCP3, PGC, FLRT3,
C8A, PLLP, AEBP1, ATOSA, PRPF8, RPRM, FAF1, RTP4, KCNE3, CACNB3, ARSB, CORO1C, CCT8, TFB1M, GABRA5, TAOK3, HEATR1, ASF1A, ZCCHC7, TAOK1, CD47, AMPH, MYH14, APOBEC1, COPE,
GTF2B, SEMA4A, RAD17, THYN1, PTRH1, H2AZ2, PPFIBP2, IGF2BP3, FASTKD4, SLC45A3, SIVA1, PPARA, RELN, KLF6, ALAS2, COL11A1, MXD1, NEDD4L, KIF1B, SERPINE2, TNNI3, RARB, ABI1, CPA1, CHSY1,
ATL2, LIMK2, UAP1, GALNT7, GHRH, CD37, GALR2, IRAK3, SEPTIN4, PCOLCE2, EIF2AK4, GASK1B, PTPRS, TIFA, PHF11, IFT88, TXN2, FJX1, AK4, BLVRA, NXF1, PPP1R12A, MAFG, PFDN5, OSGIN1,
P2RY6, PPP2R5C, PTP4A3, OPLAH, PACSIN2, COL13A1, GTF2IRD1, EDNRA, NOP2, ACOXL, UNK, HSH2D, PTCHD4, CNFN, FOXK1, CTSW, DNAJC17, WDR70, SYCN, TDRD9, ZNF106, LIPF, LYRM7, GRK4, GNG13,
PKN3, PDZD11, PPARD, ZCCHC3, WRAP73, LENG1, MLANA, PLEKHA3, XRCC5, ACACB, RPL6, ECHS1, DDAH1, SOCS1, RASD1, MEG3, HOXA5, SFRP4, MEN1, KMO, PIK3R2, IL32, NUMA1, ATP2A3, GNAZ,
RECQL, GPR155, NELL2, GIPC1, BEX2, PBLD, AQP5, HCRT, PSMD7, TOB2, PALMD, PIN1, CNDP2, SGO2, WSB2, SGK3, LMO4, ATP8A1, PDLIM4, NECTIN2, ROBO1, CYB5R1, NEO1, SUB1, SYVN1,
ABAT, PFKP, ATF5, PGAM1, MAT1A, CHRNA3, DAB2, UBD, FABP7, ALPP, ACSS1, SEC14L1, H4C8, TROAP, PLCG2, CSF3R, RCC1, FBXW7, STK4, ADAMTS4, TLE1, GRHPR, RIPK4, TIAL1, RIPK3,
IFI35, SLC38A1, RGS17, HLTF, CSPG4, TNRC6A, CAPZB, GEMIN4, BSPRY, PRPS2, TIMM8B, SLC44A1, TUSC3, RUVBL1, ARRDC4, RBM5, FLI1, DPEP1, EHD3, MUTYH, SNRPB, COX7A2, PDE1A, MOCOS, KDM4B,
PHF20L1, ITGB4, FHL1, PYGL, FGF21, FGF1, IL15, GRIN1, ADIRF, OGG1, TNN, ZNF22, EDARADD, CISH, OLR1, DUT, B3GNT3, MAP3K7CL, FLT3LG, GZMM, ALG10B, DOK7, LPIN1, KLHL17, SFSWAP,
MRPL48, GEMIN7, UBTD1, INPP5B, FAM110A, GPATCH3, ELP5, LY6G6D, ERH, PYGO1, PYGO2, NR2C2AP, LYZL4, SCNM1, CORO2B, PTCD3, TMEM128, NFKBIL1, REPS2, APLF, MTBP, USP20, KLHL31, LRP1B, TBX6,
TREX2, INSL3, MAST1, CASP6, ABCE1, WIF1, UBTF, ITM2B, KRT4, LMNB2, PTBP3, GMPPB, CORO2A, FRMD6, MBD2, SEPTIN11, NMI, DPT, ARHGAP22, GNA14, NEK4, GMDS, RETREG1, CRIM1, PALM2AKAP2,
MICAL2, SCAMP1, MAOB, NEK2, SDHA, RASSF1, YWHAZ, CYP2C19, CANX, TBX3, SLC2A5, FOXJ1, PDE3A, PTPN12, GCNT3, PPID, APAF1, ABHD3, PCYT1A, SF1, REEP5, UAP1L1, ITIH1, SEC24D, SMURF2,
SHISA2, NDST1, TENT5C, RNF13, GRB7, MEIS2, SRSF10, FGR, CHCHD10, APBB2, TMED9, KPNA3, MST1, JAM2, KHK, MAGED2, SLC3A1, DRAM1, PGAM2, UQCRFS1, COQ10B, RBM12, CYP4F2, PIM3, CCNA1,
RPSA, ITGA5, PLA2G7, SLC27A2, ETS1, ACTA1, ALOX15B, UROD, GPI, KCNB1, NDUFS3, LCAT, DAD1, POU2F3, KIF5B, RBL2, MSMB, SKA1, GCGR, USP15, AMH, LRP4, LINC00312, MRPS18B, KIF7,
AQP8, TUBA8, BAIAP2, PIK3C2A, POLR1B, TAX1BP1, HMGN1, GNAT1, AIFM2, FILIP1L, SELPLG, NFE2L3, PTER, PTPRJ, ARHGAP5, PSME3, PILRB, ELOVL1, RBM26, HDGF, PLCH1, SCG5, RBM14, GGT7, CFAP184,
ABHD14B, OBSCN, HNRNPL, SNAPC4, RNFT2, TXK, SNX12, DCLRE1B, GORASP1, NFU1, KRT79, RRN3, GMEB2, DPY19L3, EDC3, SUPT4H1, SGF29, MPND, ELOF1, HEATR5A, HELB, ZMYND12, TULP2, TPK1, IQCB1,
RAPSN, MARCHF1, TMEM120B, SECTM1, VBP1, POP4, AGER, PIR, DMD, CGB3, TERT, ACVRL1, MCL1, PKIB, CAMK2G, JAK3, SLC14A1, EBF1, RPA3, ACSM3, PUS1, COMTD1, CD81, SPINT2, RAPH1,
TFR2, PARP14, SFXN2, DCBLD2, MAL2, IL12RB1, PTPRN, CSRNP1, BAIAP2L1, PMM1, NUP88, MYCN, PLA2G1B, GATM, ABCF2, RTKN, GPX7, GADD45B, FTH1, NPPB, RGS4, CD74, ERRFI1, ASNS, AADAC,
MAP3K12, ADAM19, ENTPD2, WDR1, CTBP2, GALK1, IL13RA2, MGAT2, NRGN, NPL, VEGFB, RASSF4, DTNA, CXXC5, TSPAN7, TFF2, PREP, PRPS1, RAI14, PCCA, VWF, RRM1, SPECC1, TKT, MAGEB18,
B3GALT2, KIZ, SPRR2F, HACE1, ENTPD8, PTPRCAP, EPB41L4B, ZC3H14, ZMYND15, ACKR2, PPP1R12B, NOVA2, FOXI1, A4GALT, NVL, THUMPD3, CCDC14, CTU2, UBXN6, PKHD1, INTS6L, RTTN, MIR25, DKKL1, SNRPB2,
THSD1, TRUB1, COL26A1, CIMAP1B, ARHGAP32, DRC9, DNAJC5B, CACNA1S, CHST9, PSMG2, SLC9B2, URAHP, EIF3K, NOL10, MED8, HMG20A, AAMP, ZSCAN21, THAP4, ARHGDIG, CPED1, SCYL1, AATF, YIPF1, EREG,
ELK1, GPAM, TNNT2, PRKAR2A, SRXN1, SLC25A30, CAPNS1, NAB1, KLF12, HSP90AB1, CDC42BPA, ADCY6, EPHA1, DNAJC12, MMP11, DNAJB11, SARS1, SIRT3, PSD3, ST14, MLLT11, SMPDL3A, SLC25A13, MAPK7, PCP4L1,
STIP1, WEE1, LIPC, TFAM, DIO1, CSNK2B, CTNNAL1, SPINK1, MYOF, DAG1, SLK, PLAC8, LRP5, NUP153, CAV3, GABRD, ABHD5, STARD4, CD3D, GALM, PLP1, MACF1, TM4SF4, SERP1, PLEC,
AACS, GOLGA4, TARS1, CRYM, C6, TNIK, DAP3, BZW1, EMP1, SLC1A1, CRISPLD1, GOLM2, H2AC11, ATP12A, GPR83, RAB29, PDCD7, MARVELD2, UPK1B, GGA3, DNTT, MSL3, CDC26, RPP21, DNAH11,
ARHGEF25, EFL1, HAUS1, KNDC1, VIT, NHLRC3, DGUOK, NAA35, METTL8, CAPSL, MRPS17, COPS3, ERICH1, NEK8, CCDC88B, TARBP2, IKZF5, MRPL27, SCGB3A1, ARID3B, PUF60, BBS1, TAB3, SH3TC1, ALKBH5,
AP3B1, GPR87, GRAP, USP46, BEND5, NCAPH2, CNOT4, MRPS15, GP9, TRAF7, MRPL22, MYO1A, CPNE2, RAP1GDS1, JAGN1, SF3A3, GNPDA2, KGD4, CD82, RXRG, ITGB3BP, FYN, MYH11, MYO6, NGEF,
BDKRB2, CXCL13, CADPS2, VSNL1, SCN1B, HNRNPAB, KNTC1, CBX3, DLL1, RABGGTB, FOXP2, ASCL1, CENPK, UTRN, TIPIN, MOGAT1, VAMP8, ARHGEF3, NDRG4, IRF3, MEX3B, NDUFAB1, GABARAPL1, C2, RAB30,
LPIN2, MT1X, SOS1, UBE2L3, SMAD6, TANK, PLXNA2, DNAJA4, CHGA, NUDT1, HLF, PSMA6, TLR1, HJURP, DPP7, N4BP2L1, HAMP, SLC51B, ARID5B, ATF6, ABCC5, HAL, POR, ATP7B, ACKR1,
NR4A3, IL11, ABL1, SKP2, CDC25A, HSPA2, EPB41L4A, GIMAP8, CPXM2, CST7, CLPS, IL34, ARHGEF16, IRAK4, VMO1, ADRA2C, CD28, PATL1, ANKRD6, MRPS23, ZMYND10, ANGEL2, ZNF385B, ABCD1, NUP62CL,
PMCH, GLUD2, ARHGAP8, CDKL1, GVINP1, BMP15, LPCAT4, PPP3CB, IFT56, TBKBP1, KCNA5, PHF23, XIRP1, RAD54L, PTPN23, TRAPPC9, SSR1, MTPAP, PRKD1, JMJD6, SPTLC2, PYGB, CDC14A, IL2RG, PARD6A,
WWTR1, H2BC15, CYLD, GIMAP5, LIN37, SLC16A7, ZBTB46, CYB561D1, SLC26A2, CDC7, DESI1, RANGRF, CEP83, ILF3, TRNP1, RASL11B, TEKT1, CD248, TBC1D19, FAM50A, ULK4, DRC8, MRPL39, SMYD4, EXOSC2,
LDAF1, SLC34A3, ZFYVE19, RIGI, POLL, DUS1L, BOLA1, VPS50, ACTR3, RPP30, DUSP14, DUSP12, ALDH4A1, ATP6V1D, CRY1, CCR6, TOE1, SNUPN, PHF13, KIF13B, SUCLG2, EZR, MMP13, SMO, L1CAM,
RPA1, APOH, CLEC7A, MAPK12, PFKFB4, TNFSF4, GAS7, RPL17, ORC1, RPS8, ELOVL3, DACT1, DHODH, ETV4, NUDT7, ENPP3, SMARCA2, CALM1, TGFBR1, SIGMAR1, SESN2, PTH, AKR1C2, COX4I2, COXFA4L3,
P2RX4, MAPK9, H4C3, DAPK1, CSF2RB, DUSP23, HP, FZD4, TJP2, PDP1, CDH17, ANP32E, GRINA, ATP5F1D, SLC19A2, DAXX, KLKB1, RPS6KA2, RHOQ, ARHGEF7, CYC1, ELOVL2, RCAN2, CHST7, CPN2,
ELP4, WNT7B, MAP3K10, RGS18, NSUN6, MBOAT2, TXNDC11, LARS2, LSAMP, SCRIB, WWP2, MAML2, SMAGP, ANGPTL7, PSTPIP2, WASF1, PPP4R3A, RIPOR1, PGAM5, UPK3A, SCYL3, TMEM200A, SH3D19, RPL7L1, MRPS31,
MCRIP2, TCTA, RNF126, MKRN2, SAP30BP, TMEM132A, LRRC49, PRKAR1B, MSL1, OSBPL11, TOR2A, ACRBP, STAP2, CIZ1, PHF5A, HIF1A, RAB17, RGS7BP, LMAN2, KLRC1, TCP11L1, TMEM59L, PWWP3B, MORF4L1, AMZ2,
ORC5, RGMA, GORAB, LTO1, DCHS1, DPF2, TRIM39, CAMK2A, PMP22, ITGAL, ADAM8, DFFB, MMUT, SVIL, ERCC6L, NABP1, KNSTRN, NME4, PPP3R1, IMPDH2, VAT1, SEMA3C, GBP1, PLOD3, RECK,
NNMT, FXYD5, PRKAA1, STX3, MYD88, MT-CO1, EPGN, SPRR4, ALDH3A1, SHLD1, RBM15, KPRP, DNAJB4, ASB17, CYP21A2, CLBA1, DLC1, ITGA7, RHEB, PLAAT3, MFAP4, DDR1, P2RY1, ADCY4, LIN7A,
CBX5, CLIC1, CAVIN3, CACYBP, RPL27A, TCF7L2, SIPA1, ARHGAP28, KLRD1, MIER1, CNTN3, VSIG4, ILDR1, TMEM62, TSPAN31, SLC7A4, HLA-DMA, MLKL, MZF1, IPO13, CLDN8, TRIM8, AGAP3, TPPP3, TTC17,
WBP2, TMBIM4, KLHDC10, GTF3C4, AP2A1, CMTM3, NAP1L4, SSU72, CCNJ, LRRFIP2, TUBD1, PHPT1, SFXN5, ARMC1, ATP5MK, ENOPH1, RAE1, DPF3, DIS3L2, XRN1, ST6GALNAC6, WDR62, IARS2, ELP2, SAMD9,
ARFRP1, NADSYN1, PINX1, TMEM108, TAF6, WDR76, TSN, CCDC28A, CORIN, MYSM1, SLC37A2, EFTUD2, RPAP3, SLC16A14, PLEKHG2, CMKLR2, RXYLT1, COG8, MRPL34, DENND3, GTF2E2, MRPS33, DOK3, CACHD1, DNAJA1,
GARS1, PMEPA1, ENG, MAP2K5, SP3, CRK, SFXN1, PSMC6, ESRRG, DNM1L, RPS3, GSDME, ALDH3B1, ALDH18A1, SLC10A2, ST13, CAPRIN1, ATP2B2, HIVEP1, TNFAIP6, TIMP2, TNFRSF25, AGO2, CYP7B1, HBA1,
SLC46A1, AGRN, ABHD4, FADS3, GREM1, TSC1, MPG, RAB14, RDX, SERBP1, ST3GAL5, ITPR3, HAVCR2, CHMP4C, MSTN, CYBRD1, FFAR2, TLCD3A, SERF2, TNFRSF10A, CPA5, SUGP2, FBXW5, CCNG2, DLGAP1,
CALY, FUT2, POGK, DOCK5, MS4A1, CYP2A6, CST8, CCL25, BANK1, CHAD, IRX2, CYP26A1, NMNAT3, RTN2, FGD6, MPPED2, LMTK1, SEMA4B, ART5, EPB41L5, SNRPD3, SNRPD2, CCDC25, RAB40C, NUP160,
ARFGEF3, TOMM22, MPP2, PRELID2, TTC8, SLC30A9, AVEN, SBNO2, ATXN2, ECEL1, HGS, PRPF39, MEGF9, CFHR1, PPP2R5B, PLCXD2, CBLN2, ENY2, MMD2, ASPNAT, ERGIC3, MPDU1, DCTN6, EXT2, CALR3,
TWSG1, SPATA6, EDF1, LRRC41, CHMP2A, FAM120B, TBC1D2B, IL18BP, PRG2, EMC3, GORASP2, MDH1B, NCKAP1L, FMN1, DDX42, CTR9, SERGEF, UBAP2, POMP, POLR2G, CCDC91, ACYP2, RPS6KB1, CTF1, ACADS,
CSNK1D, GCNT2, NPC1, WWOX, GLIPR1, KRT14, DLG1, MAP4K4, GPT2, DBF4, TTPA, UGT1A3, SRSF5, NDUFS1, ATP2B4, STK39, PRKAR2B, GCHFR, CYP27A1, AQP7, OGA, POU2F1, OPRK1, NEFL, MT1H,
DCT, RGS1, IFI30, PLA1A, CCNC, MT-CO2, NFKBIE, HPN, EIF1, RPS6KA5, CDA, HAO2, UGT2B15, EHHADH, ALDH2, HLA-A, LRRC1, APOL1, MUC5B, KRT34, RNGTT, ALMS1, TESK1, LOXL4, RASSF6,
CDK18, SGTB, MCOLN3, BRMS1L, SAV1, HSD3B2, CD300A, UTP15, MLXIP, CYB5R2, CD6, PPP1R16B, PIM2, DLK2, VWA5A, PACRG, STAMBP, SPOP, ACSF2, AKIRIN1, TAMALIN, ZHX3, SLF1, SH2D3C, CD80,
OSTF1, PIF1, NEFH, SURF6, SYNGR3, RPL38, ADAMTSL4, LYVE1, MRPL54, CDC123, SLC6A4, TSHB, MRPL3, MIB2, CCDC88C, UGT1A10, TMPRSS6, FKBPL, ELAC2, MARK2, CEP43, FBH1, DCAF5, MKRN1, MTREX,
PGS1, TBC1D16, ZNHIT6, RAB39B, THEM4, SETD7, DHX30, PPWD1, PGAP1, SNX3, PQBP1, OSBPL5, MEGF6, IFNA1, UCK1, CRLF3, BBS7, CMAS, FKBP7, NRP2, FLNB, HRK, ATF1, BCAR3, LIPA,
IDE, ACTN1, NID1, DKC1, DDB2, CSAD, KAT2B, COL4A2, BECN1, GAD1, FSTL1, C4B, AZIN1, EMP3, INCENP, MRE11, APOA4, CCL1, NIBAN1, CS, SMARCA4, TAGLN2, PPP4R1L, HSD17B8, TMEM150A,
TMSB15A, UBE2U, RSPH9, TM2D1, COQ2, TUB, USH1C, PKNOX2, CUL2, GZMK, CHST8, MPHOSPH8, LHPP, CFAP69, P2RX3, ACOD1, ZHX1, TBCEL, ZC2HC1A, P3H2, PROM2, RASSF9, SBF2, CDK10, A1BG,
INS, MYOM2, HUWE1, PRMT6, STING1, SEC23IP, PLCXD1, WDR31, RPL29, WNT6, CASQ2, CYTH3, NKIRAS1, F13B, PWP2, RPGRIP1, TSPYL2, KCNN2, POLR3H, BFAR, APOF, VAPA, HHIPL2, MAN2B2, NTAN1,
VPS37B, GPR176, XPO5, XPOT, HOXB2, CYSTM1, ICOS, HDHD2, NPRL3, HYAL2, FIP1L1, ADCYAP1R1, RAD23B, CCDC117, PEX5, PEX7, SNX25, NHLRC2, SMC5, UNC50, KYAT1, RGS3, ZNF511, TCERG1, MAD2L2,
NBN, DDX25, HELQ, TMEM135, ZC3H6, UBL5, LEO1, PHC2, NEK9, FITM2, HYOU1, PAIP2, ESD, PPP4R1, RAMP2, AFMID, HAUS7, EP400, UNC13C, KPNB1, RNH1, RETSAT, TMEM147, SRSF4, IFT27,
SLC25A14, SLC25A10, PAK4, ILK, SCN7A, RBM43, PPM1J, METAP2, CARM1, ARMC8, PSKH1, TSNAXIP1, PSAPL1, CCDC40, MATCAP2, NOX4, NOS1, LRP2, TP53INP1, WSB1, GBE1, LOXL1, ZBTB20
